# Human papillomavirus 15 early protein (gene: E1)

Organism: Homo sapiens
Source: Enrichr library Virus-Host PPI P-HIPSTer 2020
Set type: human proteins that interact, or are predicted to interact, with a virus or viral protein
Resource: http://phipster.org/

Genes (25):
- ESR1 (estrogen receptor 1)
- TERF1 (telomeric repeat binding factor 1)
- TK1 (thymidine kinase 1)
- ATM (ATM serine/threonine kinase)
- MDM2 (MDM2 proto-oncogene)
- BRCA1 (BRCA1 DNA repair associated)
- SUMO1 (small ubiquitin like modifier 1)
- SIRT1 (sirtuin 1)
- STAT1 (signal transducer and activator of transcription 1)
- TARS1 (threonyl-tRNA synthetase 1)
- FN1 (fibronectin 1)
- PSMC5 (proteasome 26S subunit, ATPase 5)
- TAP2 (transporter 2, ATP binding cassette subfamily B member)
- NPM1 (nucleophosmin 1)
- SRC (SRC proto-oncogene, non-receptor tyrosine kinase)
- GRB2 (growth factor receptor bound protein 2)
- RAD23B (RAD23 nucleotide excision repair protein B)
- TRIM28 (tripartite motif containing 28)
- UBC (ubiquitin C)
- ELAVL1 (ELAV like RNA binding protein 1)
- VCAM1 (vascular cell adhesion molecule 1)
- SQSTM1 (sequestosome 1)
- STAT3 (signal transducer and activator of transcription 3)
- VCP (valosin containing protein)
- TERF2 (telomeric repeat binding factor 2)
